# glucose homeostasis

Organism: Gallus gallus
Source: Gene Ontology annotations
Aspect: biological process
Evidence codes: IBA biological aspect of ancestor; IEA electronic annotation; ISM sequence model; ISS sequence or structural similarity

Any process involved in the maintenance of an internal steady state of glucose within an organism or cell.

Genes annotated directly (6):
- FBN1 (fibrillin 1): involved in, IBA
- RFX6 (regulatory factor X6): involved in, IBA; IEA
- ASPSCR1 (ASPSCR1, UBX domain containing tether for SLC2A4): involved in, IBA
- INSR (insulin receptor): involved in, IBA; IEA
- FBN2 (fibrillin 2): involved in, IBA
- RBP4 (retinol binding protein 4): involved in, ISM PMID:11738088

Genes annotated directly: involved in, IEA (33):
A0A8V0X7R9 A0A8V0XY91 A0A8V0ZSH6 ADRA2A APPL2 BACE2 CEBPA CRY2 DUSP29 G6PC G6PC2 GCG GCGR GCK GPR1 HCRTR2 HNF4A KLF7 LEPR MCU MLXIPL MTNR1B NEUROD1 NGFR PAX6
PDK4 PRKAA2 PYGL SESN3 TCF7L2 TRPV4 WFS1 WISP1

Genes annotated directly: involved in, IEA; ISS (4):
HNF1A, PARK7, RPS6, STK11

Genes annotated directly: involved in, ISS (4):
BGLAP, IL6, SELENOT, STAT3

Further genes annotated to more specific terms (34):
ATF2 CARTPT CYP7A1 ERN1 FOXK1 FOXK2 FSHB FSHR GPER1 HIF1A HK1 HK2 HK3 HKDC1 IGF1R LIN28A LOC107051449 LRRC8A LRRC8D NR1D1 NUCKS1 OGT PCK1 PCK2 PIK3R1
PIK3R2 PTPRN RAB11FIP2 RACK1 RPTOR SIRT1 SLC12A7 TRA2B USF1

Identifier: GO:0042593
Parent terms: is a carbohydrate homeostasis
Child terms with annotated genes: intracellular glucose homeostasis (41)
